# Interneuron precursor cell, Embryonic brain

Organism: Homo sapiens
Source: CellMarker 2.0
Tissue: Embryonic brain
Condition: normal

Marker genes (1):
- GAD2 (glutamate decarboxylase 2): experiment (PMID 34737447)

Papers: Interneuron origin and molecular diversity in the human fetal brain. Nature neuroscience 2021 (PMID 34737447)
